# MP_ABNORMAL_ADRENAL_CHROMAFFIN_CELL_MORPHOLOGY

Organism: Mus musculus
Source: MSigDB 2026.2.Mm, Mammalian Phenotype Ontology

any structural anomaly of the neuroendocrine cells of the medulla of the adrenal gland that are innervated by the splanchnic nerve and that are responsible for epinephrine and norepinephrine secretion

Members (10):
- Chgb (chromogranin B)
- Cyp11a1 (cytochrome P450, family 11, subfamily a, polypeptide 1)
- Egln3 (egl-9 family hypoxia-inducible factor 3)
- Erbb3 (erb-b2 receptor tyrosine kinase 3)
- Nr3c1 (nuclear receptor subfamily 3, group C, member 1)
- Ret (ret proto-oncogene)
- Slc23a2 (solute carrier family 23 (nucleobase transporters), member 2)
- Stx1b (syntaxin 1B)
- Vamp2 (vesicle-associated membrane protein 2)
- Vgf (VGF nerve growth factor inducible)

Exact source: MP:0008504
